increased prostaglandin level
Mus musculus (genes given as human orthologs), Harmonizome dataset MPO Gene-Phenotype Associations

increase in the amount in the body of any of a class of mediators with effects of vasodilation, vasoconstriction, and smooth muscle stimulation (Mammalian Phenotype Ontology, MP_0009814)

Link: http://www.informatics.jax.org/searches/Phat.cgi?id=MP:0009814
Set type: phenotype
Association: gene-phenotype associations from phenotyping studies of knockout mice
Measurement: association by various assays depending on phenotype

Genes (13):
ACSL4, ALOX5, ALOX5AP, APC, APOE, DUSP1, FADS1, HPGD, MMP9, PTGIS, PTGS1, PTGS2, XPA
